Gene set: GOMF_STRUCTURAL_CONSTITUENT_OF_CYTOPLASMIC_LATTICE
Species: Mus musculus
Database: MSigDB 2026.2.Mm, GO molecular function
Description: structural constituent of cytoplasmic lattice
Exact source: GO:0140094

Members (5):
Nlrp5, Padi6, Tle6, Khdc3, Ooep
